Relations of Homo sapiens ISX in curated interaction databases, through Pathway Commons

ISX interacts with ASXL2 (IntAct/BioGRID) [PMID 35140242]; BASP1 (IntAct/BioGRID) [PMID 35140242]; CMC2 (BioGRID) [PMID 33961781]; DAZAP2 (IntAct) [PMID 32296183]; DCK (BioGRID) [PMID 33961781]; GAPDHS (BioGRID) [PMID 33961781]; GSC2 (IntAct/BioGRID) [PMID 32296183]; GSE1 (IntAct/BioGRID) [PMID 35140242]; HSP90AA1 (BioGRID) [PMID 22939624]; HSP90AB1 (IntAct) [PMID 22939624]; KAT6A (BioGRID) [PMID 35140242]; KDM2B (IntAct/BioGRID) [PMID 35140242]; MCCC1 (IntAct/BioGRID) [PMID 35140242]; MOCS3 (BioGRID) [PMID 33961781]; PCCA (IntAct/BioGRID) [PMID 35140242]; PCCB (IntAct/BioGRID) [PMID 35140242]; PKLR (BioGRID) [PMID 33961781]; POU6F2 (IntAct/BioGRID) [PMID 32296183]; PRTN3 (BioGRID) [PMID 33961781]; PXN (BioGRID) [PMID 12611588]; RAD54L2 (IntAct/BioGRID) [PMID 35140242]; RIGI (BioGRID) [PMID 32513696]; ROR2 (IntAct/BioGRID) [PMID 32296183]; TLE1 (IntAct/BioGRID) [PMID 35140242]; TLE3 (IntAct/BioGRID) [PMID 35140242].
ISX interacts with TLE4 (IntAct/BioGRID) [PMID 33961781, 35140242]; TLE5 (IntAct/BioGRID) [PMID 35140242]; TNRC6A (IntAct/BioGRID) [PMID 35140242]; TPK1 (BioGRID) [PMID 33961781]; UBAP2 (IntAct/BioGRID) [PMID 32296183]; UBC (BioGRID) [PMID 23314748]; YTHDF1 (IntAct/BioGRID) [PMID 35140242]; ZFHX4 (IntAct/BioGRID) [PMID 35140242]; ZNF609 (IntAct/BioGRID) [PMID 35140242].